regulation of AMPA receptor activity
Saccharomyces cerevisiae S288C, Gene Ontology annotations

Any process that modulates the frequency, rate or extent of AMPA selective glutamate receptor activity.

Identifier: GO:2000311
Synonyms: regulation of alpha-amino-3-hydroxy-5-methyl-4-isoxazole propionate selective glutamate receptor activity
Parent terms: is a regulation of transmembrane transporter activity; is a regulation of neurotransmitter receptor activity
Aspect: biological process
Evidence codes: IMP mutant phenotype

Genes annotated directly (1):
- ERV14 (cornichon family protein): involved in, IMP (occurs in AVA) PMID:24094107
